# HP_COMPLETE_OR_NEAR_COMPLETE_ABSENCE_OF_SPECIFIC_ANTIBODY_RESPONSE_TO_TETANUS_VACCINE

Organism: Homo sapiens
Source: MSigDB 2026.2.Hs, Human Phenotype Ontology

Complete or near-complete absence of specific antibody response to tetanus vaccine. The inability to synthesize postvaccination antibodies against a tetanus antigen, as measured by antibody titer determination following vaccination. []

Members (17):
- AICDA (activation induced cytidine deaminase)
- ALG12 (ALG12 alpha-1,6-mannosyltransferase)
- ARHGEF1 (Rho guanine nucleotide exchange factor 1)
- CD247 (CD247 molecule)
- CD81 (CD81 molecule)
- CORO1A (coronin 1A)
- DCLRE1C (DNA cross-link repair 1C)
- IL27RA (interleukin 27 receptor subunit alpha)
- MALT1 (MALT1 paracaspase)
- POLD1 (DNA polymerase delta 1, catalytic subunit)
- RAG1 (recombination activating 1)
- RAG2 (recombination activating 2)
- SEC61A1 (SEC61 translocon subunit alpha 1)
- SHARPIN (SHANK associated RH domain interactor)
- TNFRSF9 (TNF receptor superfamily member 9)
- TRAF3 (TNF receptor associated factor 3)
- ZAP70 (zeta chain of T cell receptor associated protein kinase 70)

Exact source: HP:0410295
